APCDD1
Homo sapiens, miEAA, miRTarBase mature

microRNAs (20):
- hsa-miR-1206
- hsa-miR-1207-5p
- hsa-miR-1304-3p
- hsa-miR-1306-5p
- hsa-miR-1915-3p
- hsa-miR-193b-3p
- hsa-miR-2276-3p
- hsa-miR-382-5p
- hsa-miR-4453
- hsa-miR-4524b-3p
- hsa-miR-4538
- hsa-miR-4726-3p
- hsa-miR-4736
- hsa-miR-4763-3p
- hsa-miR-6124
- hsa-miR-6764-5p
- hsa-miR-6840-3p
- hsa-miR-6890-3p
- hsa-miR-7150
- hsa-miR-873-5p
